Set: prcc
Species: Homo sapiens
Database: Harmonizome dataset GeneRIF Biological Term Annotations
Description: papillary renal cell carcinoma (translocation-associated). This gene encodes a protein that may play a role in pre-mRNA splicing. Chromosomal translocations (X;1)(p11;q21) that result in fusion of this gene to TFE3 (GeneID 7030) have been associated with papillary renal cell carcinoma. A PRCC-TFE3 fusion protein is expressed in affected carcinomas and is likely associated with altered gene transactivation. This fusion protein has also been associated with disruption of the cell cycle.[provided by RefSeq, Aug 2010] (NCBI Entrez Gene Database, 5546)
Set type: biological term
Association: gene-biological term associations from literature-supported statements describing functions of genes
Measurement: association by literature curation

Genes (11):
ACHE, BCHE, CD44, MKI67, TP53, LNPEP, KDR, CA9, PCNA, MET, IGF2BP3
